Organism: Homo sapiens
Source: Harmonizome dataset PANTHER Pathways
Set type: pathway
Association: protein-pathway associations from curated pathways
Measurement: association by literature curation

Genes (8):
CS, ME1, PC, PCK1, PDHA1, PDHA2, PKLR, PKM

Set: Pyruvate metabolism
The chemical reactions and pathways involving pyruvate, 2-oxopropanoate. (Gene Ontology, GO_0006090)
Link: http://www.pantherdb.org/pathway/pathDetail.do?clsAccession=P02772
